GO term: protein-carbohydrate complex
Species: Drosophila melanogaster
Database: Gene Ontology annotations
Description: A macromolecular complex containing separate protein and carbohydrate molecules. Separate in this context means not covalently bound to each other.
Identifier: GO:0032992
Parent terms: is a protein-containing complex
Child terms with annotated genes: Slit-Robo signaling complex (2)
Aspect: cellular component
Evidence codes: IDA direct assay

Genes annotated directly (1):
- resilin (resilin): part of, IDA PMID:19928816

Further genes annotated to more specific terms (2):
- robo1 (roundabout 1)
- sli (slit)
